# lytic vacuole

Organism: Candida albicans SC5314
Source: Gene Ontology annotations
Aspect: cellular component
Evidence codes: IBA biological aspect of ancestor

A vacuole that is maintained at an acidic pH and which contains degradative enzymes, including a wide variety of acid hydrolases.

Genes annotated directly (1):
- CAALFM_CR04410WA (uncharacterized protein): is active in, IBA

Further genes annotated to more specific terms (112):
AMS1, APE2, APR1, ATG1, ATG18, ATG9, AUT7, AVT1, AVT7, CAALFM_C103330CA, CAALFM_C105120WA, CAALFM_C105980WA, CAALFM_C106860WA, CAALFM_C108780WA, CAALFM_C110820CA, CAALFM_C205040CA, CAALFM_C209870WA, CAALFM_C300170CA, CAALFM_C303690WA, CAALFM_C304360WA, CAALFM_C305900WA, CAALFM_C307850WA, CAALFM_C400680WA, CAALFM_C401830CA, CAALFM_C402920WA,
CAALFM_C403050CA, CAALFM_C403700WA, CAALFM_C404090CA, CAALFM_C404250WA, CAALFM_C404990CA, CAALFM_C406140CA, CAALFM_C406370CA, CAALFM_C501560CA, CAALFM_C600940CA, CAALFM_C602180WA, CAALFM_C604110WA, CAALFM_C700230WA, CAALFM_C703860WA, CAALFM_CR01320CA, CAALFM_CR03180WA, CAALFM_CR03960CA, CAALFM_CR04610CA, CAALFM_CR06090WA, CAALFM_CR08200CA, CAALFM_CR08430WA, CCC1, CIS2, CPY1, CTR2, DAL4,
EBP1, EMP70, ENA2, FAB1, FET33, FTH1, FTH2, FUR4, GTR1, HGT7, HSE1, IML1, ISC1, LAP4, LAP41, LKH1, MLT1, MNR2, NHX1, PHM5, PHO8, PHO84, PPZ1, PRB1, PRC2,
PRC3, PTC6, PTR22, ROA1, RTA2, RTA3, RTA4, SAP30, SEC61, SGA1, SLP3, SMF3, STV1, TCO89, TFP1, TPK2, TPO3, VAC7, VAC8, VAM6, VCX1, VMA13, VMA6, VMA8, VPH1,
VPS27, VPS33, VTC3, VTC4, XUT1, YCF1, YPT7, YPT72, YSY6, YVC1, ZRC1, ZRT3

Identifier: GO:0000323
Parent terms: is a vacuole
Child terms with annotated genes: fungal-type vacuole (112); lytic vacuole membrane (69)
